GO term: cell adhesion molecule binding
Species: Bos taurus
Database: Gene Ontology annotations
Description: Binding to a cell adhesion molecule.
Identifier: GO:0050839
Synonyms: CAM binding
Parent terms: is a protein binding
Child terms with annotated genes: integrin binding (78); cadherin binding (44); cell adhesion mediator activity (47)
Aspect: molecular function
Evidence codes: IBA biological aspect of ancestor; IEA electronic annotation; ISS sequence or structural similarity

Genes annotated directly (4):
- CXADR (CXADR Ig-like cell adhesion molecule): enables, ISS; IBA
- EZR (ezrin): enables, ISS; IBA
- MSN (moesin): enables, IBA; IEA
- ADGRL1 (adhesion G protein-coupled receptor L1): enables, ISS

Genes annotated directly: enables, IBA (21):
- CDHR3 (cadherin related family member 3)
- CDHR4 (cadherin related family member 4)
- E1BDL0
- KIRREL2 (kirre like nephrin family adhesion molecule 2)
- KIRREL3 (kirre like nephrin family adhesion molecule 3)
- LOC100848799 (protocadherin beta-12)
- LOC518612 (protocadherin beta-8)
- NPHS1 (NPHS1 adhesion molecule, nephrin)
- PCDH10 (protocadherin 10)
- PCDH12 (protocadherin 12)
- PCDH18 (protocadherin 18)
- PCDH20 (protocadherin 20)
- PCDH8 (protocadherin 8)
- PCDH9 (protocadherin 9)
- PCDHA13 (protocadherin alpha 13)
- PCDHB1 (protocadherin beta 1)
- PTPN11 (protein tyrosine phosphatase non-receptor type 11)
- RDX (radixin)
- TGFBI (transforming growth factor beta induced)
- TJP2 (tight junction protein 2)
- TJP3 (tight junction protein 3)

Genes annotated directly: enables, IEA (16):
JAML, CDH1, NLGN2, ITGA4, LRRC4C, CD226, NECTIN3, NECTIN1, JUP, NTNG1, SELL, FGG, ITGAL, CPE, ITGB7, NECTIN2

Further genes annotated to more specific terms (151):
CLDN3, FERMT3, CD81, CCN2, ITGB1BP1, ITGB1, NEXN, CNTN4, EPCAM, CDH20, PLXNB3, RPSA, MYOT, FGF2, IZUMO1, NECTIN4, LAMB1, SPP1, SRC, PALLD, SELP, A0A3Q1MIH3, ITGB8, CNTN6, CNTN1,
CTNNB1, CDH10, CD9, PPP1CA, ITGBL1, SVEP1, ITGB4, OLFM4, CD151, LOC534578, NUMB, PTPN2, ADGRL3, PTPRB, IL1B, COL16A1, TCAM1, CDHR1, CD47, PTPRT, MADCAM1, IGF1, MYH9, NISCH, TMIGD1,
MMP24, PKP4, ITGB3, ITGAM, LAMB2, PTPRJ, ITGA10, LRRC4B, CDH24, COL4A3, NDRG1, LOC132342121, NPNT, IGF2, PKP3, NPTN, FXYD5, CDH18, PPIA, PTPRO, DAG1, THY1, ITGA5, CLDN6, LAMA5,
CLSTN3, ITGB6, EMILIN1, BCAM, FBLN1, PROM1, CNTN5, TLN1, PLAUR, ITGA11, SEMA7A, BMPR2, F11R, CDH6, ISG15, CDH13, ITGB5, CCN5, P31098, ADAM17, ICAM5, VCAM1, CTNNAL1, CCN4, PTPRZ1,
FAP, VWF, CNTN2, ARVCF, GLDN, CTNNA1, PLPP3, ICAM1, TNN, COMP, SLC6A4, CDH7, PKP1, FBLN5, PTPRM, ITGA1, ADAM15, ITGAD, THBS1, ITGAV, CDH26, CD200, CLDN19, CDK5R1, FN1,
P2RX4, DSC1, P4HB, DCHS1, CDH4, CDH15, CTNNA3, ITGB2, S1PR2, KDR, CDH12, ILK, CDH3, MIP, UTRN, NCAM1, CCN6, LGALS8, TLN2, IGSF9, TBC1D2, SYK, ICAM3, FGF1, CDH5,
CDH2
